Organism: Homo sapiens
Source: DSigDB
Evidence: approved drug, PubChem bioassay activity

Targets (4):
- ACE (angiotensin I converting enzyme)
- AHR (aryl hydrocarbon receptor): AhR Potency (uM) 5.08168 uM; Potency 6.1566 uM
- GMNN (geminin DNA replication inhibitor): Potency 0.1158 uM
- TDP1 (tyrosyl-DNA phosphodiesterase 1): Potency 0.2593 uM

Compound: Accupril
